# RNA polymerase II activity (GO:0001055)

Organism: Caenorhabditis elegans
Source: WormEnrichr library GO Molecular Function AutoRIF
Set type: genes linked to the term through PubMed papers that mention both

Genes (32):
- ama-1 (DNA-directed RNA polymerase II subunit RPB1)
- cdk-8 (Cyclin-dependent kinase 8)
- cel-1 (mRNA guanylyltransferase)
- deg-3 (Acetylcholine receptor subunit alpha-type deg-3)
- des-2 (Acetylcholine receptor DES-2-like protein;Acetylcholine receptor subunit alpha-type des-2)
- dlk-1 (Mitogen-activated protein kinase kinase kinase dlk-1)
- dpy-22 (Mediator of RNA polymerase II transcription subunit 12)
- feh-1 (Amyloid beta A4 precursor protein-binding family B member 2-like;Protein Fe65 homolog)
- hrde-1 (Argonaute protein hrde-1)
- let-19 (Mediator of RNA polymerase II transcription subunit 13)
- let-268 (Procollagen-lysine,2-oxoglutarate 5-dioxygenase)
- mdt-28 (Coiled-coil domain-containing protein mdt-28)
- mdt-30 (Glutamine/asparagine-rich protein mdt-30)
- mdt-6 (Mediator of RNA polymerase II transcription subunit 6)
- nrde-2 (Nuclear exosome regulator NRDE2)
- nrde-3 (Nuclear RNAi defective-3 protein)
- pal-1 (Homeobox protein pal-1)
- pha-4 (Defective pharyngeal development protein 4)
- pie-1 (Pharynx and intestine in excess protein 1)
- prp-8 (Pre-mRNA-splicing factor 8 homolog)
- rbbp-5 (Retinoblastoma-binding protein homolog 5)
- rsr-2 (SRRM2 protein homolog rsr-2)
- sax-3 (Protein sax-3)
- ser-5 (G-protein coupled receptors family 1 profile domain-containing protein)
- set-1 (Histone-lysine N-methyltransferase set-1;SET domain-containing protein)
- sir-2.1 (NAD-dependent protein deacetylase sir-2.1)
- skn-1 (BZIP domain-containing protein;Protein skinhead-1)
- slt-1 (Slit homolog 1 protein)
- ssup-72 (RNA polymerase II subunit A C-terminal domain phosphatase ssup-72)
- sydn-1 (Synaptic defective enhancer 1)
- unc-44 (AO66 ankyrin;Ankyrin-2;Trans-sialidase;UNC-44;ZU5 domain-containing protein)
- wdr-5.1 (WD repeat-containing protein wdr-5.1)
